Apoptosis drivers, FerrDb: gene and evidence
Organism: Homo sapiens
Each line gives the evidence, then the gene.

GOBP: positive regulation of apoptotic process [MAPK8 promotes Apoptosis; go] -> MAPK8
GOBP: positive regulation of apoptotic process [USP27X promotes Apoptosis; go] -> USP27X
GOBP: positive regulation of apoptotic process [PPP2R1B promotes Apoptosis; go] -> PPP2R1B
GOBP: positive regulation of apoptotic process [PPP2R1A promotes Apoptosis; go] -> PPP2R1A
GOBP: positive regulation of apoptotic process [FOXL2 promotes Apoptosis; go] -> FOXL2
GOBP: positive regulation of apoptotic process [SLC27A4 promotes Apoptosis; go] -> SLC27A4
GOBP: positive regulation of apoptotic process [PDIA3 promotes Apoptosis; go] -> PDIA3
GOBP: positive regulation of apoptotic process [SCRIB promotes Apoptosis; go] -> SCRIB
GOBP: positive regulation of apoptotic process [KCNMA1 promotes Apoptosis; go] -> KCNMA1
GOBP: positive regulation of apoptotic process [FOXO1 promotes Apoptosis; go] -> FOXO1
GOBP: positive regulation of apoptotic process [FBXW7 promotes Apoptosis; go] -> FBXW7
GOBP: positive regulation of apoptotic process [SIK1 promotes Apoptosis; go] -> SIK1
GOBP: positive regulation of apoptotic process [AIFM2 promotes Apoptosis; go] -> AIFM2
GOBP: positive regulation of apoptotic process [CFLAR promotes Apoptosis; go] -> CFLAR
GOBP: positive regulation of apoptotic process [TNFRSF10C promotes Apoptosis; go] -> TNFRSF10C
GOBP: positive regulation of apoptotic process [UNC13B promotes Apoptosis; go] -> UNC13B
GOBP: positive regulation of apoptotic process [TNFRSF10B promotes Apoptosis; go] -> TNFRSF10B
GOBP: positive regulation of apoptotic process [PTGS2 promotes Apoptosis; go] -> PTGS2
GOBP: positive regulation of apoptotic process [PLA2G1B promotes Apoptosis; go] -> PLA2G1B
GOBP: positive regulation of apoptotic process [PDCD5 promotes Apoptosis; go] -> PDCD5
GOBP: positive regulation of apoptotic process [APAF1 promotes Apoptosis; go] -> APAF1
GOBP: positive regulation of apoptotic process [ANXA1 promotes Apoptosis; go] -> ANXA1
GOBP: positive regulation of apoptotic process [ADM promotes Apoptosis; go] -> ADM
GOBP: positive regulation of apoptotic process [DDX19A promotes Apoptosis; go] -> DDX19A
GOBP: positive regulation of apoptotic process [MLLT11 promotes Apoptosis; go] -> MLLT11
